WP_NOVEL_INTRACELLULAR_COMPONENTS_OF_RIG_I_LIKE_RECEPTOR_PATHWAY
Homo sapiens, MSigDB 2026.2.Hs, WikiPathways

Novel intracellular components of RIG I like receptor pathway

Exact source: WP3865

Members (60):
IKBKG, MAP3K7, IFNE, TRIM25, NFKBIB, MAPK11, DDX17, IFNK, TRAF3, MAPK8, TANK, IFNA1, IKBKE, TBK1, RIGI, MAPK12, RELA, TNF, ATG12, MAPK9, CXCL12, IFNB1, CASP10, PIN1, TRAF6,
SIKE1, TBKBP1, CXCL10, NFKB1, TRADD, IFNG, IKBKB, CXCL8, DDX3X, DHX58, CHUK, CASP8, SNW1, TRAF2, MAP3K1, NLRX1, TKFC, CYLD, IRF3, MAVS, ISG15, ATG5, IFIH1, DDX3Y, AZI2,
MAPK14, MAPK13, RNF125, OTUD5, STING1, FADD, NFKBIA, MAPK10, RIPK1, IRF7
